# Rab11fip5

Organism: Mus musculus
Source: miEAA, miRTarBase mature

microRNAs (3):
mmu-miR-10a-5p, mmu-miR-1306-5p, mmu-miR-10b-5p
